N-terminal peptidyl-glutamic acid acetylation
Danio rerio, Gene Ontology annotations

The acetylation of the N-terminal glutamic acid of proteins to form the derivate acetyl-glutamic acid.

Identifier: GO:0018002
Parent terms: is a N-terminal protein amino acid acetylation; is a peptidyl-glutamic acid modification
Aspect: biological process
Evidence codes: ISS sequence or structural similarity

Genes annotated directly (1):
- naa20 (N-alpha-acetyltransferase 20, NatB catalytic subunit): involved in, ISS
